# glycophagy

Organism: Drosophila melanogaster
Source: Gene Ontology annotations
Aspect: biological process
Evidence codes: IBA biological aspect of ancestor; IMP mutant phenotype

The selective degradation of glycogen by macroautophagy.

Genes annotated directly (13):
- Atg12 (Autophagy-related 12): involved in, IMP PMID:24265594; IBA
- Atg6 (Autophagy-related 6): involved in, IMP PMID:24265594
- Atg18a (Autophagy-related 18a): involved in, IMP PMID:24265594; IBA
- Atg2 (Autophagy-related 2): involved in, IMP PMID:24265594; IBA
- Atg5 (Autophagy-related 5): involved in, IMP PMID:24265594
- CG11975 (uncharacterized protein): involved in, IBA
- Atg17 (Autophagy-related 17): involved in, IMP PMID:24265594; IBA
- Atg16 (Autophagy-related 16): involved in, IMP PMID:24265594
- Atg3 (Autophagy-related 3): involved in, IMP PMID:24265594; IBA
- Atg18b (Autophagy-related 18b): involved in, IBA
- Atg9 (Autophagy-related 9): involved in, IMP PMID:24265594
- Atg10 (Autophagy-related 10): involved in, IBA
- Atg1 (Autophagy-related 1): involved in, IMP PMID:24265594

Identifier: GO:0061723
Parent terms: is a glycogen catabolic process; is a macroautophagy
